Disease: multiple mitochondrial dysfunctions syndrome 7
Species: Homo sapiens
Database: Rat Genome Database disease ontology annotations
Description: A multiple mitochondrial dysfunctions syndrome characterized by a clinical spectrum ranging from neonatal fatal glycine encephalopathy to an attenuated phenotype of developmental delay, behavioral problems, limited epilepsy, and variable movement problems that has material basis in homozygous or compound heterozygous mutation in the GCSH gene on chromosome 16q23.
Identifier: DOID:0070733
Synonyms: GCSH-related condition; MMDS7
Parent terms: is a autosomal recessive disease; is a multiple mitochondrial dysfunctions syndrome
Evidence codes: IAGP association of genotype and phenotype

Genes annotated directly (1):
- GCSH (glycine cleavage system protein H): IAGP from ClinVar; IAGP from OMIM; IAGP from ClinVar PMID:25741868; 2 more
